Cell Cycle
Homo sapiens, Harmonizome dataset Reactome Pathways 2024

The progression of biochemical and morphological phases and events that occur in a cell during successive cell replication or nuclear replication events. Canonically, the cell cycle comprises the replication and segregation of genetic material followed by the division of the cell, but in endocycles or syncytial cells nuclear replication or nuclear division may not be followed by cell division. (Gene Ontology, GO_0007049)

Link: https://reactome.org/PathwayBrowser/#/R-HSA-1640170
Set type: pathway
Association: protein-pathway associations from curated pathways
Measurement: association by literature curation

Genes (649):
AAAS ABL1 ABRAXAS1 ACD ACTR1A ADRM1 AHCTF1 AJUBA AKAP9 AKT1 AKT2 AKT3 ALMS1 ANAPC1 ANAPC10 ANAPC11 ANAPC15 ANAPC16 ANAPC2 ANAPC4 ANAPC5 ANAPC7 ANKLE2 ANKRD28 ARPP19
ATM ATR ATRIP ATRX AURKA AURKB B9D2 BABAM1 BABAM2 BANF1 BARD1 BIRC5 BLM BLZF1 BORA BRCA1 BRCA2 BRCC3 BRIP1 BTRC BUB1 BUB1B BUB3 CABLES1 CC2D1B
CCNA1 CCNA2 CCNB1 CCNB2 CCND1 CCND2 CCND3 CCNE1 CCNE2 CCNH CCP110 CDC14A CDC16 CDC20 CDC23 CDC25A CDC25B CDC25C CDC26 CDC27 CDC45 CDC6 CDC7 CDCA5 CDCA8
CDK1 CDK11A CDK11B CDK2 CDK4 CDK5RAP2 CDK6 CDK7 CDKN1A CDKN1B CDKN1C CDKN2A CDKN2B CDKN2C CDKN2D CDT1 CENPA CENPC CENPE CENPF CENPH CENPI CENPK CENPL CENPM
CENPN CENPO CENPP CENPQ CENPS-CORT CENPT CENPU CENPW CENPX CEP131 CEP135 CEP152 CEP164 CEP192 CEP250 CEP290 CEP41 CEP43 CEP57 CEP63 CEP70 CEP72 CEP76 CEP78 CETN2
CHEK1 CHEK2 CHMP2A CHMP2B CHMP3 CHMP4A CHMP4B CHMP4C CHMP6 CHMP7 CHTF18 CHTF8 CKAP5 CKS1B CLASP1 CLASP2 CLIP1 CLSPN CNEP1R1 CNTRL COP1 CPAP CSNK1D CSNK1E CSNK2A1
CSNK2A2 CSNK2B CTC1 CTDNEP1 CUL1 DAXX DBF4 DCTN1 DCTN2 DCTN3 DHFR DIDO1 DKC1 DMC1 DNA2 DSCC1 DSN1 DYNC1H1 DYNC1I1 DYNC1I2 DYNC1LI1 DYNC1LI2 DYNLL1 DYNLL2 DYRK1A
E2F1 E2F2 E2F3 E2F4 E2F5 E2F6 EMD EML4 ENSA EP300 ERCC6L ESCO1 ESCO2 ESPL1 EXO1 FBXL18 FBXL7 FBXO5 FBXW11 FEN1 FIGNL1 FIRRM FKBP6 FKBPL FOXM1
FZR1 GAR1 GINS1 GINS2 GINS3 GINS4 GMNN GOLGA2 GORASP1 GORASP2 GSK3B GTSE1 H2AB1 H2AC14 H2AC18 H2AC20 H2AC4 H2AC6 H2AC7 H2AJ H2AX H2AZ2 H2BC1 H2BC11 H2BC12
H2BC12L H2BC13 H2BC14 H2BC15 H2BC17 H2BC21 H2BC26 H2BC3 H2BC4 H2BC5 H2BC9 H3-3A H3-4 H3C15 H3C8 H4C1 HAUS1 HAUS2 HAUS3 HAUS4 HAUS5 HAUS6 HAUS7 HAUS8 HDAC1
HDAC8 HERC2 HJURP HMMR HSP90AA1 HSP90AB1 HSPA2 HUS1 INCENP IST1 ITGB3BP JAK2 KAT5 KIF18A KIF20A KIF23 KIF2A KIF2B KIF2C KMT5A KNL1 KNTC1 KPNB1 LBR LCMT1
LEMD2 LEMD3 LIG1 LIN37 LIN52 LIN54 LIN9 LMNA LMNB1 LPIN1 LPIN2 LPIN3 LYN MAD1L1 MAD2L1 MAPK1 MAPK3 MAPRE1 MASTL MAU2 MAX MCM10 MCM2 MCM3 MCM4
MCM5 MCM6 MCM7 MCM8 MCPH1 MDC1 MDM2 MDM4 MIS12 MIS18A MIS18BP1 MLH1 MLH3 MNAT1 MND1 MRE11 MSH4 MSH5 MYBL2 MYC MZT1 MZT2A MZT2B NBN NCAPD2
NCAPD3 NCAPG NCAPG2 NCAPH NCAPH2 NDC1 NDC80 NDE1 NDEL1 NEDD1 NEK2 NEK6 NEK7 NEK9 NHP2 NINL NIPBL NME7 NOP10 NPM1 NSD2 NSL1 NUDC NUF2 NUMA1
NUP107 NUP133 NUP153 NUP155 NUP160 NUP188 NUP205 NUP210 NUP214 NUP35 NUP37 NUP42 NUP43 NUP50 NUP54 NUP58 NUP62 NUP85 NUP88 NUP93 NUP98 ODF2 OFD1 OIP5 OPTN
ORC1 ORC2 ORC3 ORC4 ORC5 ORC6 PAFAH1B1 PCBP4 PCM1 PCNA PCNT PDS5A PDS5B PHF20 PHF8 PHLDA1 PIAS4 PIF1 PKMYT1 PLK1 PLK4 PMF1 POLA1 POLA2 POLD1
POLD2 POLD3 POLD4 POLE POLE2 POLE3 POLE4 POLR2A POLR2B POLR2C POLR2D POLR2E POLR2F POLR2G POLR2H POLR2I POLR2J POLR2K POLR2L POM121 POM121C POT1 PPME1 PPP1CB PPP1CC
PPP1R12A PPP1R12B PPP2CA PPP2CB PPP2R1A PPP2R1B PPP2R2A PPP2R2D PPP2R3B PPP2R5A PPP2R5B PPP2R5C PPP2R5D PPP2R5E PPP6C PPP6R3 PRDM9 PRIM1 PRIM2 PRKACA PRKAR2B PRKCA PRKCB PSMA1 PSMA2
PSMA3 PSMA4 PSMA5 PSMA6 PSMA7 PSMB1 PSMB2 PSMB3 PSMB4 PSMB5 PSMB6 PSMB7 PSMC1 PSMC2 PSMC3 PSMC3IP PSMC4 PSMC5 PSMC6 PSMD1 PSMD11 PSMD12 PSMD13 PSMD14 PSMD2
PSMD3 PSMD6 PSMD7 PSMD8 PTK6 PTTG1 RAB1A RAB1B RAB2A RAB8A RAD1 RAD17 RAD21 RAD50 RAD51 RAD51C RAD9A RAD9B RAE1 RAN RANBP2 RANGAP1 RB1 RBBP4 RBBP7
RBBP8 RBL1 RBL2 RBX1 RCC1 RCC2 REC8 RFC1 RFC2 RFC3 RFC4 RFC5 RHNO1 RMI1 RMI2 RNF168 RNF8 RPA1 RPA2 RPA3 RPA4 RPS27 RPS27A RRM2 RSF1
RTEL1 RUVBL1 RUVBL2 SDCCAG8 SEC13 SEH1L SEM1 SET SFI1 SFN SGO1 SGO2 SHQ1 SIRT2 SKA1 SKA2 SKP1 SKP2 SMARCA5 SMC1A SMC1B SMC2 SMC3 SMC4 SPAST
SPC24 SPC25 SPDL1 SPO11 SRC SSNA1 STAG1 STAG2 STAG3 STN1 SUMO1 SUN1 SUN2 SYCE1 SYCE2 SYCE3 SYCP1 SYCP2 SYCP3 SYNE1 SYNE2 TAOK1 TEN1 TERF1 TERF2
TERF2IP TERT TEX12 TEX15 TFDP1 TFDP2 TINF2 TK1 TMPO TNPO1 TOP2A TOP3A TOPBP1 TP53 TP53BP1 TPR TPX2 TUBA1A TUBA1B TUBA1C TUBA3C TUBA3E TUBA4A TUBA4B TUBA8
TUBAL3 TUBB TUBB1 TUBB2A TUBB2B TUBB3 TUBB4A TUBB4B TUBB6 TUBB8 TUBB8B TUBG1 TUBG2 TUBGCP2 TUBGCP3 TUBGCP4 TUBGCP5 TUBGCP6 TYMS UBA52 UBB UBC UBE2C UBE2D1 UBE2E1
UBE2I UBE2N UBE2S UBE2V2 UIMC1 USO1 VPS4A VRK1 VRK2 WAPL WEE1 WRAP53 WRN XPO1 YWHAB YWHAE YWHAG YWHAH YWHAQ YWHAZ ZNF385A ZW10 ZWILCH ZWINT
